Organism: Macaca mulatta
Source: Gene Ontology annotations
Aspect: cellular component
Evidence codes: IBA biological aspect of ancestor; IEA electronic annotation

Genes annotated directly (4):
- EIF1: part of, IBA
- EIF1B: part of, IBA
- EIF3H: part of, IEA; IBA
- F7D2W5: part of, IBA

Genes annotated directly: part of, IEA (14):
- DHX29 (DExH-box helicase 29)
- EIF1AX
- EIF3A
- EIF3B
- EIF3D
- EIF3E
- EIF3F
- EIF3G
- EIF3I
- EIF3J
- EIF3K
- EIF3L
- EIF3M
- LOC705696

GO term: eukaryotic 43S preinitiation complex
A protein complex composed of the 40S ribosomal subunit plus eIF1, eIF1A, eIF3, eIF5, and eIF2-GTP-bound methionyl-initiator methionine tRNA.
Identifier: GO:0016282
Synonyms: eukaryotic 43S pre-initiation complex
Parent terms: is a cytosolic translation preinitiation complex
